GO term: male meiosis chromosome segregation
Species: Caenorhabditis elegans
Database: Gene Ontology annotations
Description: The cell cycle process in which genetic material, in the form of chromosomes, is organized and then physically separated and apportioned to two or more sets during the meiotic cell cycle in a male.
Identifier: GO:0007060
Parent terms: is a meiotic chromosome segregation; part of male meiotic nuclear division
Child terms with annotated genes: male meiosis chromosome separation (1)
Aspect: biological process
Evidence codes: IEA electronic annotation; IGI genetic interaction; IMP mutant phenotype

Genes annotated directly (4):
- gsp-3 (Serine/threonine-protein phosphatase PP1-gamma): involved in, IGI with gsp-4 PMID:22042574; IEA
- smz-2 (PDZ domain-containing protein): involved in, IMP PMID:16943775
- gsp-4 (Serine/threonine-protein phosphatase PP1-delta): involved in, IGI with gsp-3 PMID:22042574; IEA
- smz-1 (PDZ domain-containing protein): involved in, IMP PMID:16943775

Genes annotated directly: involved in, IEA (6):
T16G12.7 C09H5.7 pph-1 ZK354.9 F25B3.4 F52H3.6

Further genes annotated to more specific terms (1):
- spe-6 (Serine/threonine-protein kinase spe-6)
